# Salpingitis

Organism: Homo sapiens
Source: DisGeNET, all sources
Class: Disease or Syndrome

Score 0.1 to 0.3 (1):
CFTR

Score below 0.1, mostly text-mined (8):
IL6 CXCL8 TLR3 SCGB1A1 CXCL13 TNFSF13B MIR1247 MIR1269A

UMLS: C0036130
